Set: Gross Obesity
Species: Homo sapiens
Database: Harmonizome dataset DisGeNET Gene-Disease Associations
Link: https://www.disgenet.org/browser/0/1/0/C0857116
Set type: disease
Association: gene-disease associations curated from genetic association studies
Measurement: genetic association by data aggregation from genome-wide association and other genetic association studies

Genes (10):
FZD4, GPR151, GPRC6A, LGR6, LPAR3, MRAP2, MRGPRX1, MRGPRX3, MRGPRX4, OXER1
